Organism: Homo sapiens
Source: Harmonizome dataset Pathway Commons Protein-Protein Interactions
Set type: interacting protein
Association: protein-protein associations from low-throughput or high-throughput protein-protein interaction data
Measurement: association by data aggregation

Genes (25):
BGLAP, CD74, COL15A1, COL18A1, CST3, CST5, HLA-DPA1, HLA-DPB1, HLA-DQA1, HLA-DQA2, HLA-DQB1, HLA-DQB2, HLA-DRA, HLA-DRB1, HLA-DRB3, HLA-DRB4, HLA-DRB5, HSPG2, KNG1, PLCG1, SERPINB3, SERPINB4, SLPI, TLR7, TLR9

Gene set: CTSS
cathepsin S. The protein encoded by this gene, a member of the peptidase C1 family, is a lysosomal cysteine proteinase that may participate in the degradation of antigenic proteins to peptides for presentation on MHC class II molecules. The encoded protein can function as an elastase over a broad pH range in alveolar macrophages. Alternatively spliced transcript variants encoding distinct isoforms have been found for this gene. [provided by RefSeq, Dec 2010] (NCBI Entrez Gene Database, 1520)
Link: http://www.ncbi.nlm.nih.gov/gene/1520
